Organism: Homo sapiens
Source: Harmonizome dataset GeneRIF Biological Term Annotations
Set type: biological term
Association: gene-biological term associations from literature-supported statements describing functions of genes
Measurement: association by literature curation

Genes (114):
ATF4, DMD, PRKCZ, REG3A, CAV1, ABCA4, CREB1, FOS, ANXA5, APOE, VEGFA, SCT, KCNQ1, MTTP, ALOX12, GAL, PLSCR1, CAMP, SELL, AGPAT3, SCNN1B, NFE2L2, ARAF, MSN, FOSL1,
OTOF, ANO6, PAFAH2, PROS1, PPARG, F10, PTAFR, EPS15, GJB2, SCNN1G, THBD, CRP, PTGS2, PRKCB, APOB, RXRA, F8, APOA5, LPCAT3, ADIPOQ, GM2A, AKT1, LPCAT1, RAC1, LRP8,
CD36, VWF, SNCA, ABCA1, SCARB1, PROC, FADS1, PLA2G7, APP, PIK3CG, APOM, FASN, CDC50A, SP3, HBB, HSPA5, DAB2, ATP6V0A2, PRKCE, ABCA7, APOH, CD1D, PROCR, SCNN1A, PAFAH1B2,
NR1H2, DIAPH3, RARB, CETP, RNASE3, GJB1, LPCAT4, PON1, ANGPTL3, TLR4, HTT, FEN1, GRB7, IAPP, PRKCD, ABCG1, ABCB1, FABP2, TRPC5, APOA2, CYP2E1, PLA2G2A, ABCB4, APPL1, PRKCA,
FADS2, NEO1, RHOG, JUN, PLA2G4A, GPAM, PLTP, SFTPC, SP1, S1PR1, WASF2, CHKA, PRKCG, SGIP1

Gene list: phospholipids
